microRNA set: CNOT8
Species: Homo sapiens
Database: miEAA, miRTarBase mature

microRNAs (3):
- hsa-let-7f-5p
- hsa-miR-504-5p
- hsa-miR-7-5p
